Gene list: DUSP2
Species: Homo sapiens
Database: Harmonizome dataset Pathway Commons Protein-Protein Interactions
Description: dual specificity phosphatase 2. The protein encoded by this gene is a member of the dual specificity protein phosphatase subfamily. These phosphatases inactivate their target kinases by dephosphorylating both the phosphoserine/threonine and phosphotyrosine residues. They negatively regulate members of the mitogen-activated protein (MAP) kinase superfamily (MAPK/ERK, SAPK/JNK, p38), which are associated with cellular proliferation and differentiation. Different members of the family of dual specificity phosphatases show distinct substrate specificities for various MAP kinases, different tissue distribution and subcellular localization, and different modes of inducibility of their expression by extracellular stimuli. This gene product inactivates ERK1 and ERK2, is predominantly expressed in hematopoietic tissues, and is localized in the nucleus. [provided by RefSeq, Jul 2008] (NCBI Entrez Gene Database, 1844)
Link: http://www.ncbi.nlm.nih.gov/gene/1844
Set type: interacting protein
Association: protein-protein associations from low-throughput or high-throughput protein-protein interaction data
Measurement: association by data aggregation

Genes (4):
MAPK1, MAPK14, MAPK3, UBC
